# PMC4546937 F3

Organism: Homo sapiens
Source: Enrichr library PFOCR Pathways 2023
Set type: genes read from a pathway figure of a published paper
Resource: https://pfocr.wikipathways.org/

Genes (14):
TSC2, PDK1, SOCS1, STAT6, RHEB, JAK1, SOCS3, TSC1, RICTOR, JAK3, MLST8, DEPTOR, IRS2, SOCS5

Study: PMC4546937
